LHX1 (LIM homeobox 1)
Homo sapiens, ChEA3 tissue library, skin

Content: genes co-expressed with the factor in samples of this tissue

Co-expressed genes (299):
PCDHB6, E2F6P3, MAGEA2, MAGEA2B, GTF2IP3, CT45A5, DSCR4, PCDHB17P, QRFPR, CSAG4, MAGEA3, FOXR2, LA16C-60H5.7, CSAG3, NAA11, SOHLH2, RP11-218E15.1, SLC25A24P2, MCIDAS, MAGEA4, AC015922.5, ARL14EPL, CT83, RP11-702C7.1, NBEAP3,
IL13RA2, MAGEA6, OR51B5, GTF2IP8, MAGEA12, VENTXP3, CYCSP6, MGAT2P2, CT45A3, ANKRD30A, OR51AB1P, RP11-498E11.2, TMPRSS15, RP3-406C18.2, CT45A1, CSAG2, CSAG1, MS4A13, RP11-697E23.1, OR8G5, HNRNPA2B1, DUXAP8, MAGEA11, RP11-496I2.5, DUXAP9,
LRATD2, CT45A6, SAGE1, PES1P1, GPAT3, TBX20, COL19A1, IQCJ-SCHIP1, UGT8, XAGE1B, SLC25A24P1, AC087499.5, FBXL21P, HOMER2P1, CENPIP1, MTAP, XAGE1A, WI2-88277B6.1, GABRB1, HNRNPA1, MEOX2, RP11-167P23.4, RP11-341D18.5, BRDTP1, AC012512.1,
NBPF6, OR8B3, XRCC2, RP11-347H15.5, NF1P6, RP11-15J10.8, IGKV1OR-3, TPTE, AD000091.3, MGAT2P1, HOXB4, RP11-728D14.6, OR8G3, HBE1, SOX5, SLCO6A1, NKX2-4, CT45A10, BLOC1S6, RP11-460N11.2, SYTL5, FSIP2, PCDHA7, GATA4, BNIP3P4,
PAGE2, RP4-789D17.4, VGF, RP11-146E13.5, RP13-492C18.2, TRIM58, OR2W3, MAGEA10, ZNF355P, FP325317.1, ADAM22, CT45A7, NF1P4, PMPCAP1, UCHL5, PRKDC, WT1, IZUMO3, TUBB8P1, OR8B9P, OR8G7P, MYH13, GTSF1, WDPCP, VENTXP5,
RP11-236F9.2, RBM12B, MORC4, AC000374.1, MMP16, ITGB3, AQP7P1, AC012497.2, RP11-415I12.2, DCAF16, RP11-551G24.2, RP11-299H22.3, KHDC4, EYA4, OR11N1P, SSX2B, PAGE5, KYNU, ANKRD18A, HMGN2P3, BX004987.1, KPNA5, SLC5A3, AGMO, SULT1B1,
TMEM212, HEATR1, KCNN4, CYSLTR1, TBC1D8B, OR8G1, RP11-574E24.3, RAC1P9, NEDD4, FTO, PHACTR2P1, COL9A3, CSPG4, GRAMD1B, CYCSP41, GRAMD4P3, CFAP54, RP11-164A6.1, CCDC144BP, LHX8, RP11-57A19.4, ITGA10, ZFPM2, YIPF7, CTD-2287O16.3,
ATP9B, SPANXA1, SPANXA2, RP11-381O7.3, HNRNPD, SKINT1L, SLC5A4P1, MIPOL1, FAM241A, ODF2L, NBPF5P, TENT5D, PPFIBP1, FRK, ANKRD36BP2, SLC16A6P1, RP11-454P7.1, OR8B7P, MED15P1, SLC26A2, MAGEA1, H2AP, DDX18, GTF2IP2, OR10D3,
RP11-241F15.3, PACRGL, SORCS1, HSP90AA1, TMEM182, ALK, OR8G2P, ASTN2, OR51B2, RRP12, SCML2P1, CKS1BP3, RPRD1B, AL022344.2, RP11-378I6.3, NCAPD3, RP4-566D2.1, RPAP2, RP11-467M13.3, CTD-2134P3.2, CREBZF, HTN3, PCDHA3, MELTF, MOSMO,
HNRNPU, WWTR1, AL050303.11, AL121578.5, PRSS33, HTN1, TOPAZ1, SMIM21, NOPCHAP1, BAGE2, AGGF1P9, RP11-378I6.2, CCDC144A, AL589743.1, ANKRD20A10P, AC098826.5, MTCO3P39, HNRNPR, POTEC, MTND4P31, AQP7P2, ACTBL2, RP11-42L13.3, DDX4, HMGA1P1,
CPSF6, MGAM2, CTB-95D12.1, ANP32A, OR6C70, TBC1D32, PCDHA8, GTF2IP6, RP11-213G2.5, ZSCAN30, ADGRG4, INPP5F, HMGB3P5, PDCD11, RP13-146A14.1, RP11-287F9.1, PAQR9, OR4G3P, EIF3FP1, TRIM49D1, CTD-2269E23.3, RPL12P22, RP11-617O8.1, DARS2, RP11-746P2.6,
TMEM45A, RP11-231I13.2, CHTOP, MAGEC2, SNAP91, SRSF1, RP3-399J4.4, PCDHA5, SGO1P2, RP11-738O11.9, CHRM3, KLHL1, PCDHA6, AC009310.1, CD96, XKR3, HAUS6, CD70, AP005901.1, POU4F2, RP11-715F3.1, BMS1P22, RP11-22C8.1, PCDHA4
